Organism: Rattus norvegicus
Source: Rat Genome Database disease ontology annotations
Evidence codes: ISO sequence orthology; ISS sequence or structural similarity

Genes annotated directly (3):
- Dclre1c (DNA cross-link repair 1C): ISO from CTD; ISO from OMIM; ISO from ClinVar PMID:11336668
- Rag1 (recombination activating 1): ISO from CTD; ISO from OMIM; ISO from ClinVar PMID:10891452
- Rag2 (recombination activating 2): ISO from CTD; ISO from OMIM; ISO from ClinVar PMID:10552957; 2 more

Disease: Omenn syndrome
A severe combined immunodeficiency that has material basis in the RAG1 and RAG2 genes on chromosome 11p and the Artemis gene on chromosome 10p. It is characterized by erythroderma, desquamation, alopecia, chronic diarrhea, failure to thrive, lymphadenopathy, and hepatosplenomegaly.
Identifier: DOID:0060010
Synonyms: combined immunodeficiency with hypereosinophilia; familial reticuloendotheliosis, with eosinophilia; Omenn's syndrome; Omenns syndrome; severe combined immunodeficiency with hypereosinophilia
Parent terms: is a syndrome; is a severe combined immunodeficiency; is a Eosinophilia
